Organism: Mus musculus
Source: Mouse Genome Informatics, Mammalian Phenotype annotations of single-gene genotypes

Genes whose perturbation gives this phenotype (3):
- Kiss1r (KISS1 receptor): Kiss1r<tm1Gstn>/Kiss1r<tm1Gstn> PMID:14652023
- Hoxa13 (homeobox A13): Hoxa13<Hd>/Hoxa13<Hd> PMID:10569982
- Nr2c2 (nuclear receptor subfamily 2, group C, member 2): Nr2c2<tm1Chc>/Nr2c2<tm1Chc> PMID:18174360

Further genes annotated to more specific terms (4):
- Esr1 (estrogen receptor 1 (alpha))
- Fshr (follicle stimulating hormone receptor)
- Lhx9 (LIM homeobox protein 9)
- Prokr2 (prokineticin receptor 2)

Phenotype: small vagina
decrease in the size of the female reproductive canal located between the uterus and the vulva
Identifier: MP:0008983
Synonyms: decreased vagina size; decreased vaginal size; reduced vagina size; reduced vaginal size
Parent terms: is a abnormal vagina size
Child terms with annotated genes: vagina atrophy (3); decreased vagina weight (1); vagina hypoplasia (1)
